MYCN (MYCN proto-oncogene, bHLH transcription factor)
Homo sapiens, ChEA3 tissue library, muscle

Content: genes co-expressed with the factor in samples of this tissue

Co-expressed genes (299):
GATA4, SPSB4, MACROH2A2, TRIM24, IGSF3, TGIF2, FBN2, EZR, CDH3, GATA5, MEX3A, LRATD2, DIPK1B, CGNL1, PTH1R, PKP2, SALL2, DNAJC6, MGAT3, FRMD4B, ARHGAP42, LAPTM4B, ISYNA1, SH3GL3, ISOC1,
CENPVL1, RP11-141O19.1, MAGEF1, ZC4H2, KIF26B, CXXC4, PRKCZ, RASL11B, IRX4, ATP1A1, GCK, TBX20, KCNMB4, CSRP2, SHROOM2, HCN4, ZMYM3, SMAD6, CDH2, IGF2BP1, KNDC1, NSUN7, MIR1915HG, AKIRIN1, CYFIP2,
GPRIN2, CACNB2, CTPS2, QPRT, SPINT2, NKX2-6, ETV1, ATXN7L3B, PCYT1B, EPHB3, SIPA1L2, STK26, EMILIN2, HIC2, ERBB2, GRIP1, LDHB, BMP5, TMEM185A, BEX4, GJA3, PLEKHG4B, SLC30A3, PCDH7, VANGL2,
SINHCAF, CENPVL3, LRFN1, OGDHL, NINL, ZNF48, DDR1, GPR143, KRT8, PTPRD, DLG3, PALM2AKAP2, ZCCHC3, CHD4, TMEM125, COL18A1, TMEM163, GNAS, CLDN6, FGF10, COL2A1, PPP1R13B, TPM1, DSP, ZNF702P,
RIMS3, LLGL2, MACROH2A1, PCDHB2, NXPH2, NKX2-5, TRH, VCAM1, ARID1A, CCNJL, F11R, PDK1, PNMA3, PCDHAC1, PLPPR3, NLGN3, JUP, KCNJ5, NEBL, PHC1, CBX2, SMO, KCNH2, OBSL1, EFNB3,
MYL7, SORD, GUCY1A1, ARID3A, XPR1, ZNRF3, CELSR1, MTUS2, EPB41L3, CXADR, CCDC160, NUDT4, CHMP4C, PCDHA11, FGF18, FRAS1, ZBTB39, PHF24, ZBTB5, ASH2L, GGT2P, ADGRB2, NIPSNAP1, TMEM200C, SORCS3,
SAMTOR, EHD4, RP11-415I12.2, KLHDC8B, RNASEH1P1, FAM169A, KDM1A, PLCXD3, COL4A6, LGI2, TLE6, JPH3, SGPL1, DCAF7, ANXA3, DMRTC1B, CACFD1, SORCS1, ZSCAN1, PCDH20, MARK1, PCDHA12, SMIM10L2A, MMP15, SLC8A1,
PFKP, MYRF, ITM2C, FAM241B, ZNF608, ARL5B, PHF21B, BAMBI, MAPK4, NAP1L3, MARCKSL1, RNF44, BMP7, MAGED2, SOX12, MKRN1, MYL4, BIK, ARID3B, GGT3P, FXYD6, ODAM, PCDHA8, LIX1, HAND2,
TSPYL4, ACVR1B, TSPYL3, SPHKAP, STRN4, DENND5B, EXTL3, IRX2, EFHC2, PBX2, LRRN4, CLCNKB, H3-3A, NOL4L, PATZ1, PCDHAC2, PCDHA3, ANP32A, SREBF2, RP11-554D14.2, CREM, BEX1, ZNF711, GATA6, ARMH4,
TAFA4, GAL3ST3, HACD1, SNRPN, RCOR2, FBH1, ST6GAL1, CIMAP3, NONO, COL4A5, TDRP, TRPC3, PDE6B, OR7E14P, AMT, CPSF1, PURG, TRIM28, SMIM10L2B, USP22, CMTM4, KDM6A, NAA40, KDM5B, MATCAP2,
STRBP, SACK1H, PCDHA2, PPP1R26, CIB2, RHPN2, TLNRD1, MYOCD, ZNF629, AC010980.2, DOK4, RP11-344E13.1, CORIN, RBPMS2, ASXL3, TNNT2, TEAD3, STMN1, SDK2, GID8, ID4, MYH6, TNFRSF19, WEE1, REEP6,
WDR6, TEAD2, MAP3K1, LPAR2, SKIDA1, HK1, BCL11A, LRRC1, CDCA7L, CERS4, TMEM178A, CADM4, BCL9, LGR4, PLAGL2, EPOR, TMEM141, HEY2, FAM222A, ANKRD6, CCDC183, RAB3IP, PRICKLE1, PNMA8A
